# BIOCARTA_BTG2_PATHWAY

Organism: Homo sapiens
Source: MSigDB C2, Enrichment Map gene sets

Genes (8):
BTG1, BTG2, CCND1, CHAF1A, CHAF1B, NGF, PRMT1, RB1
